regulation of transcription from RNA polymerase II promoter in response to stress
Homo sapiens, Harmonizome dataset GO Biological Process Annotations 2023

Any process that modulates the frequency, rate or extent of transcription from an RNA polymerase II promoter as a result of a stimulus indicating the organism is under stress. The stress is usually, but not necessarily, exogenous (e.g. temperature, humidity, ionizing radiation). (Gene Ontology, GO_0043618)

Link: http://amigo.geneontology.org/amigo/term/GO_0043618
Set type: biological process
Association: gene-biological process associations from curated gene annotations
Measurement: association by literature curation

Genes (13):
- ANKRD2 (ankyrin repeat domain 2)
- ARNT (aryl hydrocarbon receptor nuclear translocator)
- ATF4 (activating transcription factor 4)
- BAG3 (BAG cochaperone 3)
- DDIT3 (DNA damage inducible transcript 3)
- HIF1A (hypoxia inducible factor 1 subunit alpha)
- HMOX1 (heme oxygenase 1)
- KLF2 (KLF transcription factor 2)
- MAPK7 (mitogen-activated protein kinase 7)
- MUC1 (mucin 1, cell surface associated)
- NFE2L2 (NFE2 like bZIP transcription factor 2)
- STOX1 (storkhead box 1)
- TP53 (tumor protein p53)
